RNF138
Homo sapiens, Enrichr library BioPlex 2017

Set type: proteins that physically interact with the named protein or belong to its complex
Resource: http://bioplex.hms.harvard.edu/

Genes (19):
ARIH1, BZW1, CCDC120, COPS8, CPNE2, DNAAF8, FRYL, GPR156, JMJD6, MAPK14, NAP1L5, NECAB1, PRICKLE3, TIMCC, TNFRSF1A, TRPV5, TULP3, UBE2K, WDR4
